Organism: Homo sapiens
Source: Probes & Drugs

Targets (9):
- HTR5A (5-hydroxytryptamine receptor 5A): biochemical pActivity 6.41
- HTR6 (5-hydroxytryptamine receptor 6): biochemical pActivity 6.16
- HTR2C (5-hydroxytryptamine receptor 2C): biochemical pActivity 6.58
- HTR7 (5-hydroxytryptamine receptor 7): biochemical pActivity 5.68
- HTR1D (5-hydroxytryptamine receptor 1D): biochemical pActivity 5.58
- HTR2A (5-hydroxytryptamine receptor 2A): biochemical pActivity 6.11
- HTR2B (5-hydroxytryptamine receptor 2B): biochemical pActivity 7.69; cellular pActivity 6.49
- HTR1B (5-hydroxytryptamine receptor 1B): biochemical pActivity 5.82
- HTR1A (5-hydroxytryptamine receptor 1A): biochemical pActivity 6.18

Compound: WAY-322837
